Evenamide
Homo sapiens, Probes & Drugs

Targets (11):
- CYP2D6 (cytochrome P450 family 2 subfamily D member 6 (gene/pseudogene)): biochemical pActivity 5.24
- SCN10A (sodium voltage-gated channel alpha subunit 10): blocker; drug target
- SCN11A (sodium voltage-gated channel alpha subunit 11): blocker; drug target
- SCN1A (sodium voltage-gated channel alpha subunit 1): blocker; drug target
- SCN2A (sodium voltage-gated channel alpha subunit 2): blocker; drug target
- SCN3A (sodium voltage-gated channel alpha subunit 3): blocker; drug target
- SCN4A (sodium voltage-gated channel alpha subunit 4): blocker; drug target
- SCN5A (sodium voltage-gated channel alpha subunit 5): blocker; drug target
- SCN7A (sodium voltage-gated channel alpha subunit 7): blocker; drug target
- SCN8A (sodium voltage-gated channel alpha subunit 8): blocker; drug target
- SCN9A (sodium voltage-gated channel alpha subunit 9): blocker; drug target
